# abnormal protein localization to mitotic spindle pole body during anaphase B

Organism: Schizosaccharomyces pombe
Source: PomBase single-locus phenotype annotations

A cell phenotype observed in the vegetative growth phase of the life cycle in which the localization of a protein to the mitotic spindle pole body is abnormal during anaphase B of mitosis.

Genes whose perturbation gives this phenotype (1):
- sld5 (GINS complex subunit Sld5): sld5delta (deletion, cell growth assay) PMID:16199877

Identifier: FYPO:0006640
Synonyms: abnormal protein localisation to mitotic spindle pole body during anaphase B; abnormal protein localization to mitotic SPB during anaphase B; abnormal protein localization to spindle pole body during anaphase B during vegetative growth; abnormal protein localization to spindle pole body during mitotic anaphase B
Parent terms: is a abnormal protein localization to mitotic spindle pole body
